GO term: snRNA processing
Species: Saccharomyces cerevisiae S288C
Database: Gene Ontology annotations
Description: Any process involved in the conversion of a primary small nuclear RNA (snRNA) transcript into a mature snRNA molecule. The primary function of snRNAs is processing pre-messenger RNA in the nucleus. They have also been shown to aid in the regulation of transcription factors (7SK RNA) or RNA polymerase II (B2 RNA), and maintaining the telomeres.
Identifier: GO:0016180
Synonyms: snRNA maturation; snRNA production
Parent terms: is a RNA processing; is a snRNA metabolic process
Child terms with annotated genes: snRNA 3'-end processing (20); snRNA modification (8)
Aspect: biological process
Evidence codes: IMP mutant phenotype

Genes annotated directly (1):
- SEN1 (DNA/RNA helicase SEN1): involved in, IMP PMID:9365256

Further genes annotated to more specific terms (28):
RRP45, RRP4, REX3, RNT1, RRP46, RRP6, MTR3, NAB3, TRF5, RRP40, RNH70, RRP43, PUS1, RRP42, MTR4, SKI6, CBF5, SNR81, USB1, NHP2, LRP1, REX2, PAP2, PRP16, NRD1,
GAR1, PUS7, NOP10
